ulbp2
Homo sapiens, Harmonizome dataset GeneRIF Biological Term Annotations

UL16 binding protein 2.  (NCBI Entrez Gene Database, 80328)

Set type: biological term
Association: gene-biological term associations from literature-supported statements describing functions of genes
Measurement: association by literature curation

Genes (15):
- CRH (corticotropin releasing hormone)
- FAS (Fas cell surface death receptor)
- IL10 (interleukin 10)
- IL32 (interleukin 32)
- KLRK1 (killer cell lectin like receptor K1)
- MAPK14 (mitogen-activated protein kinase 14)
- MICA (MHC class I polypeptide-related sequence A)
- MICB (MHC class I polypeptide-related sequence B)
- RAET1G (retinoic acid early transcript 1G)
- TLR3 (toll like receptor 3)
- TLR4 (toll like receptor 4)
- TP53 (tumor protein p53)
- ULBP1 (UL16 binding protein 1)
- ULBP2 (UL16 binding protein 2)
- ULBP3 (UL16 binding protein 3)
